# cranioectodermal dysplasia

Organism: Xenopus laevis
Source: Alliance of Genome Resources disease annotations
Evidence codes: IEA electronic annotation

A syndrome that is characterized by characterized by sagittal craniosynostosis and facial, ectodermal, and skeletal anomalies.

Associated genes (2):
- cilk1.L (ciliogenesis associated kinase 1 L homeolog): implicated via orthology, IEA based on CILK1 (Hsa)
- ift140.L (intraflagellar transport 140 L homeolog): implicated via orthology, IEA based on IFT140 (Hsa)

Further genes annotated to more specific terms (4):
- ift122.L (intraflagellar transport 122 L homeolog)
- ift122p.S
- ift43.L (intraflagellar transport 43 L homeolog)
- wdr35.S (WD repeat domain 35 S homeolog)

Identifier: DOID:0050577
Synonyms: Levin syndrome; Sensenbrenner syndrome
Parent terms: is a autosomal recessive disease; is a ectodermal dysplasia; is a craniosynostosis
Child terms with annotated genes: cranioectodermal dysplasia 1 (2); cranioectodermal dysplasia 2 (1); cranioectodermal dysplasia 3 (1)
